Organism: Canis lupus familiaris
Source: Gene Ontology annotations
Aspect: cellular component
Evidence codes: IBA biological aspect of ancestor; IEA electronic annotation

Genes annotated directly (1):
- POP1: part of, IEA; IBA

Genes annotated directly: part of, IEA (6):
POP4, POP7, RMP64, RNase_MRP, RPP30, RPP38

Genes annotated directly: part of, IBA; IEA (4):
LOC486757, POP5, RPP25, RPP40

Complexes and other annotated entities (1):
- familiaris (dog) mitochondrial RNA-processing endoribonuclease RNA component: part of, IEA

GO term: ribonuclease MRP complex
A ribonucleoprotein complex that contains an RNA molecule of the snoRNA family, and cleaves the rRNA precursor as part of rRNA transcript processing. It also has other roles: In S. cerevisiae it is involved in cell cycle-regulated degradation of daughter cell-specific mRNAs, while in mammalian cells it also enters the mitochondria and processes RNAs to create RNA primers for DNA replication.
Identifier: GO:0000172
Synonyms: ribonuclease mitochondrial RNA processing complex; RNase MRP complex
Parent terms: is a sno(s)RNA-containing ribonucleoprotein complex; is a endoribonuclease complex
